CAMK2G (Homo sapiens): relations recorded in curated interaction databases

CAMK2G interacts with ACAA1 (BioGRID) [PMID 35831314]; ACTN2 (HPRD) [PMID 16120608]; ACTN4 (HPRD) [PMID 11160423]; ACTR1A (BioGRID) [PMID 36736316]; ADAM17 (IntAct/BioGRID) [PMID 32707033]; ADCY3 (HPRD) [PMID 8798667]; AGPAT5 (BioGRID) [PMID 36736316]; ALOX5 (IntAct) [PMID 24860872]; ANLN (IntAct/BioGRID) [PMID 26496610, 31586073]; APEX1 (BioGRID) [PMID 28986522]; ARHGAP25 (IntAct/BioGRID) [PMID 26186194, 32203420]; ARHGAP29 (IntAct/BioGRID) [PMID 32203420, 32707033]; ASXL1 (BioGRID) [PMID 32683582]; ATF1 (HPRD) [PMID 8663317]; B4GALT2 (BioGRID) [PMID 33961781]; BAIAP2 (BioGRID) [PMID 35271311]; BAP1 (BioGRID) [PMID 35446349]; BCL10 (BioGRID) [PMID 21513986]; BECN1 (BioGRID) [PMID 29079782]; CABP2 (HPRD) [PMID 10625670]; CALM1 (DIP/BioGRID/HPRD) [PMID 10860555, 20668654, 33961781, 35271311]; CALM2 (IntAct/DIP/BioGRID/HPRD) [PMID 10860555, 20668654, 33961781, 35271311]; CALM3 (DIP/BioGRID/HPRD) [PMID 10860555, 20668654, 33961781, 35271311]; CALML3 (BioGRID) [PMID 33961781]; CALML4 (IntAct/BioGRID) [PMID 32707033].
CAMK2G interacts with CAMK2A (IntAct/BioGRID/HPRD) [PMID 9115241, 25852190, 31980649, 32296183, 32707033, 33961781]; CAMK2B (IntAct/BioGRID/HPRD) [PMID 9115241, 32296183, 32707033, 33961781]; CAMK2D (IntAct/DIP/BioGRID/HPRD) [PMID 9115241, 20668654, 28514442, 29426014, 32296183, 32707033 and 2 more]; CAMK2N1 (IntAct/BioGRID) [PMID 32707033, 36736316]; CAMK2N2 (IntAct/BioGRID) [PMID 32707033]; CAPZA2 (IntAct/BioGRID) [PMID 26496610]; CAPZB (BioGRID) [PMID 35271311]; CARM1 (BioGRID) [PMID 35271311]; CCT8L2 (BioGRID) [PMID 33961781]; CDC37 (IntAct/BioGRID) [PMID 32296183]; CFTR (IntAct) [PMID 36012204]; CHAT (HPRD) [PMID 12486117]; CIBAR2 (BioGRID) [PMID 36736316]; CILK1 (IntAct/BioGRID) [PMID 32707033]; CLEC16A (BioGRID) [PMID 36538041]; CMAS (IntAct/BioGRID) [PMID 32707033]; CNPY3 (BioGRID) [PMID 36966971]; CREM (HPRD) [PMID 8404858]; CTBP1 (IntAct) [PMID 31041561]; CTTN (BioGRID) [PMID 35271311]; CUL3 (IntAct/BioGRID) [PMID 21145461]; CUL4A (BioGRID) [PMID 32235678]; DACT2 (BioGRID) [PMID 26186194]; DBN1 (IntAct/BioGRID) [PMID 26496610]; DDX11 (BioGRID) [PMID 26344197].
CAMK2G interacts with DNAL4 (BioGRID) [PMID 33961781]; DUS1L (IntAct/BioGRID) [PMID 32296183]; DYNLL1 (IntAct/BioGRID) [PMID 32707033]; DZIP1 (IntAct/BioGRID) [PMID 32707033]; ECHS1 (BioGRID) [PMID 26186194]; EGFR (HPRD) [PMID 1309762]; ERCC4 (BioGRID) [PMID 33961781]; ESRRG (IntAct/BioGRID) [PMID 32296183]; FAM163B (BioGRID) [PMID 33961781]; FGFR1OP2 (IntAct/BioGRID) [PMID 32707033]; FKBP5 (IntAct/BioGRID) [PMID 32707033, 33961781]; FLNA (IntAct/BioGRID/HPRD) [PMID 11290523, 25241761]; FLNB (IntAct/BioGRID) [PMID 32707033]; FXR1 (IntAct/BioGRID) [PMID 21653829]; FXR2 (IntAct/BioGRID) [PMID 21653829, 29395067]; GOLGA6L2 (BioGRID) [PMID 33961781]; GRIA1 (HPRD) [PMID 12609872]; GRIA4 (HPRD) [PMID 10366608]; GRIN1 (BioGRID) [PMID 9670010]; GRIN2B (BioGRID/HPRD) [PMID 9670010, 16436603, 28636948]; GTF2H4 (BioGRID) [PMID 36736316]; GUSBP5 (BioGRID) [PMID 33961781]; HDAC1 (BioGRID) [PMID 34709266]; HIVEP1 (IntAct/BioGRID) [PMID 32707033]; HIVEP2 (IntAct/BioGRID) [PMID 32707033].
CAMK2G interacts with HLA-A (IntAct) [PMID 34591642]; HNRNPCL2 (BioGRID) [PMID 33961781]; HSP90AA1 (BioGRID) [PMID 22939624]; HSP90AB1 (IntAct) [PMID 22939624]; IFIH1 (IntAct) [PMID 29251827]; IGBP1 (IntAct/BioGRID) [PMID 26496610]; IMMP1L (IntAct/BioGRID) [PMID 31617661]; IMMP2L (IntAct/BioGRID) [PMID 31617661]; INF2 (BioGRID) [PMID 33961781]; IQGAP1 (IntAct/BioGRID) [PMID 26496610]; ITPR1 (IntAct/BioGRID) [PMID 32707033]; ITPR2 (IntAct/BioGRID) [PMID 32707033]; ITPR3 (IntAct/BioGRID) [PMID 32707033, 33961781]; ITPRID2 (IntAct/BioGRID) [PMID 32707033]; KANK2 (IntAct/BioGRID) [PMID 32296183]; KDM1A (BioGRID) [PMID 34709266]; KIF23 (BioGRID) [PMID 31586073]; KLHL26 (BioGRID) [PMID 33961781]; KRTAP19-3 (IntAct/BioGRID) [PMID 32296183]; KRTAP6-1 (IntAct/BioGRID) [PMID 32296183]; KRTAP6-3 (BioGRID) [PMID 32296183]; LRRC7 (HPRD) [PMID 16120608]; LRRK2 (IntAct) [PMID 24725412]; MAGEA9 (BioGRID) [PMID 33961781]; MAGEA9B (BioGRID) [PMID 33961781].
CAMK2G interacts with MALT1 (BioGRID) [PMID 21513986]; MAP10 (BioGRID) [PMID 33961781]; MAPRE1 (BioGRID) [PMID 29162697]; MCM5 (BioGRID) [PMID 33961781]; MCM7 (IntAct) [PMID 23764002]; MELK (IntAct/BioGRID) [PMID 32707033]; MOB4 (IntAct/BioGRID) [PMID 32707033]; MRPL11 (IntAct/BioGRID) [PMID 32296183]; MYC (BioGRID) [PMID 29467282]; MYLK (HPRD) [PMID 10748018]; MYO10 (BioGRID) [PMID 36861887]; MYO1B (BioGRID) [PMID 36736316]; NDUFA8 (IntAct/BioGRID) [PMID 26186194, 28514442, 33961781]; NF1 (BioGRID) [PMID 36736316]; NHLRC2 (BioGRID) [PMID 30397336]; NINL (BioGRID) [PMID 26485645]; NPAS1 (BioGRID) [PMID 33961781]; NR1H2 (IntAct/DIP) [PMID 21331046]; NR3C1 (BioGRID) [PMID 31182584, 33961781]; NUDCD1 (IntAct) [PMID 29021621]; NUTF2 (IntAct/BioGRID) [PMID 32296183]; NXF1 (IntAct/BioGRID) [PMID 32296183]; OGT (IntAct/BioGRID) [PMID 32707033]; PAK6 (IntAct/BioGRID) [PMID 32707033]; PCNA (IntAct) [PMID 26030842].
CAMK2G interacts with PDE4A (IntAct/BioGRID) [PMID 32707033]; PDLIM5 (BioGRID) [PMID 26344197]; PEA15 (HPRD) [PMID 12808093]; PELI3 (IntAct/BioGRID) [PMID 32707033]; PFN1 (BioGRID) [PMID 33596420]; PHF21A (BioGRID) [PMID 34709266]; PHKB (BioGRID) [PMID 36736316]; PKN3 (IntAct/BioGRID) [PMID 32707033]; PLCB3 (HPRD) [PMID 11325525]; PLEKHA4 (BioGRID) [PMID 31091453]; PLEKHG7 (BioGRID) [PMID 33961781]; PNMA2 (IntAct/BioGRID) [PMID 32707033]; POLR1E (BioGRID) [PMID 34079125]; PON2 (IntAct/BioGRID) [PMID 32707033]; PPP2CA (BioGRID) [PMID 36736316]; PPP2CB (BioGRID) [PMID 36736316]; PPP2R1A (IntAct/BioGRID) [PMID 32707033]; PRKAG3 (IntAct/BioGRID) [PMID 32707033]; PRKD2 (BioGRID) [PMID 30652415]; PRNP (IntAct/BioGRID) [PMID 29791485]; PSMB1 (IntAct/BioGRID) [PMID 32296183]; PSMD12 (IntAct/BioGRID) [PMID 32707033]; PSMD13 (IntAct/BioGRID) [PMID 32707033]; PTEN (BioGRID) [PMID 28636948]; PUSL1 (BioGRID) [PMID 33961781].
CAMK2G interacts with RBM42 (IntAct/BioGRID) [PMID 28514442, 33961781]; RBM8A (BioGRID) [PMID 36736316]; RCHY1 (BioGRID) [PMID 17568776]; RNF4 (BioGRID) [PMID 29180619]; RPUSD4 (BioGRID) [PMID 33961781]; RRAD (BioGRID/HPRD) [PMID 7876254, 9115241, 9677319]; RYR1 (HPRD) [PMID 8380342]; SBDS (BioGRID) [PMID 26344197]; SH2D1A (BioGRID) [PMID 36736316]; SHISA6 (BioGRID) [PMID 33961781]; SIRT6 (BioGRID) [PMID 33961781]; SIVA1 (BioGRID) [PMID 21768358]; SLMAP (IntAct/BioGRID) [PMID 32707033]; SMAD2 (BioGRID) [PMID 11027280]; SMAD3 (IntAct/BioGRID/HPRD) [PMID 11027280, 25241761]; SMAD4 (BioGRID/HPRD) [PMID 11027280]; SNAPC4 (BioGRID) [PMID 33961781]; SNCA (BioGRID) [PMID 31686426, 36634849]; SPR (HPRD) [PMID 11825621]; STAT1 (HPRD) [PMID 11972023]; STAU1 (BioGRID) [PMID 36232890]; STMN1 (BioGRID) [PMID 21768358]; STRBP (IntAct/BioGRID) [PMID 32296183]; STRIP1 (IntAct/BioGRID) [PMID 32707033]; STRN (IntAct/BioGRID) [PMID 32707033].
CAMK2G interacts with STRN3 (IntAct/BioGRID) [PMID 32707033]; STRN4 (IntAct/BioGRID) [PMID 32707033]; SYN1 (HPRD) [PMID 3118371]; SYNPO (IntAct/BioGRID) [PMID 26496610]; TBC1D4 (BioGRID) [PMID 33961781]; TH (HPRD) [PMID 6150037]; THOC2 (IntAct/BioGRID) [PMID 26496610]; TIAM1 (HPRD) [PMID 10212259]; TIRAP (IntAct/BioGRID) [PMID 26186194, 28514442, 33961781]; TMEM200A (BioGRID) [PMID 33961781]; TNPO2 (IntAct/BioGRID) [PMID 32296183]; TNPO3 (IntAct/BioGRID) [PMID 32296183]; TRIM26 (IntAct/BioGRID) [PMID 32707033]; TRIM37 (BioGRID) [PMID 33194618]; TRIM67 (BioGRID) [PMID 36215168]; TTC5 (IntAct/BioGRID) [PMID 32296183]; TUBG1 (IntAct/BioGRID) [PMID 26496610]; UBE2I (BioGRID) [PMID 32296183]; UBXN6 (BioGRID) [PMID 33961781]; USP19 (IntAct/BioGRID) [PMID 19615732]; YES1 (IntAct/BioGRID) [PMID 32707033]; YWHAB (BioGRID) [PMID 35271311]; YWHAE (BioGRID) [PMID 35271311]; YWHAG (IntAct/BioGRID) [PMID 32707033]; YWHAH (IntAct/BioGRID) [PMID 32707033].
CAMK2G interacts with YWHAZ (BioGRID) [PMID 35271311]; ZC3H18 (BioGRID) [PMID 29298432]; ZNF488 (IntAct/BioGRID) [PMID 28514442]; ZRANB1 (BioGRID) [PMID 35944360].